Organism: Caenorhabditis elegans
Source: Alliance of Genome Resources disease annotations
Evidence codes: IEA electronic annotation

Associated genes (5):
- tbb-4 (Tubulin beta-4 chain): implicated via orthology, IEA based on TUB2 (Sce)
- tbb-2 (Tubulin beta-2 chain): implicated via orthology, IEA based on TUB2 (Sce), TUBB3 (Hsa)
- ben-1 (Tubulin beta chain): implicated via orthology, IEA based on TUB2 (Sce), TUBB3 (Hsa)
- mec-7 (Tubulin beta-1 chain): implicated via orthology, IEA based on TUB2 (Sce)
- tbb-1 (Tubulin beta chain): implicated via orthology, IEA based on TUB2 (Sce), TUBB3 (Hsa)

Disease: complex cortical dysplasia with other brain malformations 1
A complex cortical dysplasia with other brain malformations that has material basis in autosomal dominant inheritance of heterozygous mutation in the tubulin beta 3 class III (TUBB3) gene on chromosome 16q24.3.
Identifier: DOID:0090137
Synonyms: CDCBM1; cortical dysgenesis with pontocerebellar hypoplasia due to TUBB3 mutation
Parent terms: is a autosomal dominant disease; is a complex cortical dysplasia with other brain malformations
